Organism: Sus scrofa
Source: Gene Ontology annotations
Aspect: molecular function
Evidence codes: IEA electronic annotation

Genes annotated directly (1):
- WAPL (WAPL cohesin release factor): enables, IEA

GO term: ATP-dependent protein-DNA unloader activity
Facilitating the removal of a protein or protein complex from a DNA molecule driven by ATP hydrolysis. This can be achieved for example by introducing non-canonical DNA structures or generating torque to directly inhibit a protein-DNA binding interaction.
Identifier: GO:0140083
Synonyms: ATP-dependent protein-DNA unloading activity; protein-DNA unloading ATPase activity
Parent terms: is a ATP-dependent activity, acting on DNA
